# familial hyperinsulinemic hypoglycemia 6

Organism: Drosophila melanogaster
Source: Alliance of Genome Resources disease annotations
Evidence codes: IEA electronic annotation

A hyperinsulinemic hypoglycemia characterized by autosomal dominant inheritance of excessive insulin secretion, asymptomatic hyperammonemia and episodes of hypoglycemia induced by fasting or protein rich meals that has material basis in mutation in the GLUD1 gene on chromosome 10q23.3.

Associated genes (2):
- bb8 (big bubble 8): implicated via orthology, IEA based on GLUD1 (Hsa)
- Gdh (Glutamate dehydrogenase): implicated via orthology, IEA based on GLUD1 (Hsa)

Identifier: DOID:0070217
Synonyms: GLUD1-RELATED CONDITION; HHF6; HI/HA syndrome; hyperinsulinism-hyperammonemia syndrome
Parent terms: is a autosomal dominant disease; is a hyperinsulinemic hypoglycemia
